# Stem cell, Colonic crypt

Organism: Mus musculus
Source: CellMarker 2.0
Tissue: Colonic crypt
Condition: normal

Marker genes (5):
- Ascl2 (achaete-scute family bHLH transcription factor 2): experiment (PMID 34253926)
- Ephb2 (Eph receptor B2): experiment (PMID 34253926)
- Kitl (kit ligand): experiment (PMID 34253926)
- Lrig1 (leucine-rich repeats and immunoglobulin-like domains 1): experiment (PMID 34253926)
- Sox9 (SRY (sex determining region Y)-box 9): experiment (PMID 34253926)

Cell Ontology: CL:0000034
Papers: An unsupervised method for physical cell interaction profiling of complex tissues. Nature methods 2021 (PMID 34253926)
